receptor-mediated endocytosis
Mus musculus, Gene Ontology annotations

An endocytosis process in which cell surface receptors ensure specificity of transport. A specific receptor on the cell surface binds tightly to the extracellular macromolecule (the ligand) that it recognizes; the plasma-membrane region containing the receptor-ligand complex then undergoes endocytosis, forming a transport vesicle containing the receptor-ligand complex and excluding most other plasma-membrane proteins. Receptor-mediated endocytosis generally occurs via clathrin-coated pits and vesicles.

Identifier: GO:0006898
Synonyms: receptor mediated endocytosis
Parent terms: is a endocytosis; is a vesicle-mediated transport
Child terms with annotated genes: receptor-mediated endocytosis of virus by host cell (13); endocytic hemoglobin import into cell (2); receptor internalization (77); clathrin-dependent endocytosis (42); receptor-mediated endocytosis involved in cholesterol transport (3); endocytic iron import into cell (2); Fc receptor-mediated immune complex endocytosis (6)
Aspect: biological process
Evidence codes: IBA biological aspect of ancestor; IDA direct assay; IEA electronic annotation; IGI genetic interaction; IMP mutant phenotype; ISO sequence orthology; ISS sequence or structural similarity

Genes annotated directly (46):
- Adrb2 (adrenergic receptor, beta 2): involved in, ISS; IEA; ISO
- Amn (amnionless): involved in, IBA; IEA; ISO
- Arhgap27 (Rho GTPase activating protein 27): acts upstream of or within, ISO | involved in, ISS; ISO
- Cap1 (cyclase associated actin cytoskeleton regulatory protein 1): acts upstream of or within, IMP PMID:15004221
- Cd14 (CD14 antigen): involved in, IMP PMID:22078883
- Cd300a (CD300A molecule): acts upstream of or within, IDA PMID:12874256
- Cd36 (CD36 molecule): involved in, IBA; ISO; IEA
- Cd44 (CD44 antigen): involved in, IDA PMID:26528478; IMP PMID:26528478
- Clec9a (C-type lectin domain family 9, member a): involved in, IDA PMID:18497879; IEA; ISS; IBA; 1 more
- Cln3 (CLN3 lysosomal/endosomal transmembrane protein, battenin): involved in, ISS; IBA; IEA; ISO
- Cltc (clathrin heavy chain): involved in, IBA; ISO; IEA
- Cttn (cortactin): involved in, ISS; ISO; IEA
- Cubn (cubilin): acts upstream of or within, IMP (occurs in trophectodermal cell; occurs in trophectoderm) PMID:15616221 | involved in, ISO; IEA
- Cxcl16 (C-X-C motif chemokine ligand 16): involved in, IEA
- Dnm1 (dynamin 1): involved in, ISS; ISO; IEA
- Fcgr1 (Fc receptor, IgG, high affinity I): acts upstream of or within, IMP PMID:11911823
- Hip1r (huntingtin interacting protein 1 related): acts upstream of or within, IDA PMID:10613908 | involved in, ISS; IEA; ISO
- Hmmr (hyaluronan mediated motility receptor (RHAMM)): involved in, IDA PMID:26528478; IMP PMID:26528478
- Hpse (heparanase): involved in, ISO PMID:24788042
- Hspg2 (perlecan (heparan sulfate proteoglycan 2)): involved in, IGI with Lrp1 (has input App; occurs in hypothalamus; occurs in neuron; has input App; occurs in hypothalamus) PMID:21289173; IGI with Lrp1 (has input Lrpap1) PMID:21289173; IMP (has input App; occurs in hypothalamus; occurs in neuron) PMID:21289173
- Ifitm3 (interferon induced transmembrane protein 3): acts upstream of or within, IMP PMID:24627473
- Itgam (integrin alpha M): involved in, IMP (has input amyloid-beta complex; has input App; occurs in microglial cell; part of amyloid-beta clearance; has input amyloid-beta complex) PMID:20199584; IMP (has input amyloid-beta complex; occurs in microglial cell; part of amyloid-beta clearance; has input ComplexPortal:CPX-1139) PMID:22438044
- Itgb2 (integrin beta 2): involved in, IMP (has input amyloid-beta complex; has input App; occurs in microglial cell; part of amyloid-beta clearance; has input amyloid-beta complex) PMID:20199584
- Ldlr (low density lipoprotein receptor): involved in, IDA (has input Apoe; occurs in cerebral cortex; has input Apoe; occurs in hippocampal formation) PMID:20005821; IDA (occurs in astrocyte; has input App; positively regulates lysosomal protein catabolic process; part of amyloid-beta clearance by cellular catabolic process; occurs in astrocyte) PMID:22383525; IEA
- Ldlrad3 (low density lipoprotein receptor class A domain containing 3): acts upstream of or within, IDA PMID:21795536 | involved in, IBA
- Lmbr1l (limb region 1 like): involved in, IBA; IEA; ISO
- Lrp1 (low density lipoprotein receptor-related protein 1): acts upstream of or within, IDA PMID:21795536 | involved in, IGI with Hspg2 (has input Lrpap1) PMID:21289173; IMP (has input App; occurs in hypothalamus; occurs in neuron; part of amyloid-beta clearance by cellular catabolic process) PMID:21289173; IMP (has input Lrpap1; occurs in hypothalamus; occurs in neuron) PMID:21289173; IGI with UniProtKB:P05067, UniProtKB:P49768 (occurs in cerebral cortex; part of amyloid-beta clearance by cellular catabolic process; has input App; occurs in cerebral cortex; part of amyloid-beta clearance by cellular catabolic process) PMID:24305823; 3 more
- Lrp2 (low density lipoprotein receptor-related protein 2): acts upstream of or within, IMP PMID:10052453 | involved in, IMP PMID:12724130; IDA PMID:15623804; IMP PMID:17462596; IMP PMID:18174160; 4 more
- Lyve1 (lymphatic vessel endothelial hyaluronan receptor 1): involved in, IDA PMID:11278811; IEA; ISO PMID:32736525
- Marco (macrophage receptor with collagenous structure): involved in, ISO; IEA
- Micall1 (microtubule associated monooxygenase, calponin and LIM domain containing -like 1): involved in, ISS; IEA; ISO
- Mrc1 (mannose receptor, C type 1): involved in, ISS; IBA; IEA; ISO
- Msr1 (macrophage scavenger receptor 1): involved in, IGI with C3, UniProtKB:P05555 (has input amyloid-beta complex; occurs in microglial cell; part of amyloid-beta clearance; has input ComplexPortal:CPX-1139) PMID:22438044; IEA
- Picalm (phosphatidylinositol binding clathrin assembly protein): involved in, IDA PMID:12832620; ISS; ISO
- Pla2r1 (phospholipase A2 receptor 1): involved in, IDA PMID:7925459; IBA; IEA; ISO
- Pld2 (phospholipase D2): acts upstream of or within, IDA PMID:14718562
- Rab9 (RAB9, member RAS oncogene family): involved in, IEA
- Rab9b (RAB9B, member RAS oncogene family): involved in, IEA
- Scarb2 (scavenger receptor class B, member 2): involved in, IDA PMID:29199275; IBA
- Sdc1 (syndecan 1): involved in, IMP PMID:24788042
- Siglech (sialic acid binding Ig-like lectin H): acts upstream of or within, IDA (occurs in plasmacytoid dendritic cell) PMID:16397130
- Snx17 (sorting nexin 17): acts upstream of or within, IDA PMID:12169628
- Snx9 (sorting nexin 9): involved in, ISS; IEA; ISO
- Stab2 (stabilin 2): involved in, IMP PMID:22371575; IEA
- Tmem108 (transmembrane protein 108): involved in, IMP PMID:27605705
- Wasf1 (WASP family, member 1): involved in, IMP PMID:27605705

Genes annotated directly: acts upstream of or within, ISO (5):
- Ang (angiogenin, ribonuclease, RNase A family, 5)
- Ang2 (angiogenin, ribonuclease A family, member 2)
- Ang3 (angiogenin, ribonuclease A family, member 3)
- Ang4 (angiogenin, ribonuclease A family, member 4)
- Ppt1 (palmitoyl-protein thioesterase 1)

Genes annotated directly: involved in, ISO (10):
- Atp5f1b (ATP synthase F1 subunit beta)
- Dmbt1 (deleted in malignant brain tumors 1)
- Fcgr2b (Fc receptor, IgG, low affinity IIb)
- Fpr2 (formyl peptide receptor 2)
- Fpr3 (formyl peptide receptor 3)
- Gak (cyclin G associated kinase)
- Insr (insulin receptor)
- Slc9a3 (solute carrier family 9 (sodium/hydrogen exchanger), member 3)
- Tgfbr2 (transforming growth factor, beta receptor II)
- Vldlr (very low density lipoprotein receptor)

Genes annotated directly: involved in, ISS; ISO (5):
- Ccdc158 (coiled-coil domain containing 158)
- Dnm2 (dynamin 2)
- Nlgn3 (neuroligin 3)
- Rnasek (ribonuclease, RNase K)
- Synj2 (synaptojanin 2)

Genes annotated directly: involved in, IBA (5):
- Ap1b1 (adaptor protein complex AP-1, beta 1 subunit)
- Dab2 (disabled 2, mitogen-responsive phosphoprotein)
- Ly75 (lymphocyte antigen 75)
- Mrc2 (mannose receptor, C type 2)
- Ralbp1 (ralA binding protein 1)

Genes annotated directly: involved in, IEA; ISO (8):
- Tfr2 (transferrin receptor 2)
- Asgr1 (asialoglycoprotein receptor 1)
- Apoe (apolipoprotein E)
- Sorl1 (sortilin-related receptor, LDLR class A repeats-containing)
- Hfe (homeostatic iron regulator)
- Ldlrap1 (low density lipoprotein receptor adaptor protein 1)
- Plxnb2 (plexin B2)
- Tfrc (transferrin receptor)

Complexes and other annotated entities (1):
- Integrin alphaM-beta2 complex: involved in, IMP (has input amyloid-beta complex; has input App; occurs in microglial cell; part of amyloid-beta clearance; has input amyloid-beta complex) PMID:20199584

Further genes annotated to more specific terms (112):
Ache, Ackr3, Adm, Ap2a1, Ap2a2, Ap2b1, Ap2m1, Ap2s1, Ap3m1, Apela, Apln, Aplnr, Arhgef37, Arr3, Arrb1, Arrb2, AU040320, BC051665, Calca, Calcrl, Caly, Canx, Cav1, Cav2, Cav3,
Cd81, Cd9, Ceacam1, Ceacam2, Clta, Cltb, Cntn2, Cts3, Cts8, Ctsj, Ctsm, Cxcr1, Cxcr2, Dll1, Dnajc6, Drd2, Drd3, Enthd1, Entrep1, Epn1, Epn2, Epn3, Eps15, Ezr, Fcer1g,
Fcer2a, Fcgr4, Fcho1, Fcho2, Fchsd2, Fcmr, Fnbp1l, Gas7, Ghr, Ghrl, Ghsr, Gpr107, Grb2, Gria1, Gria2, Grip1, Grk2, Grk3, Grk4, Hgs, Hspa8, Ighe, Inpp5f, Itch, Itga4,
Itgb1, Itsn1, Itsn2, Lmbrd1, Lrp6, Magi2, Myo6, Nedd4, Nedd4l, Pikfyve, Ptger3, Rab11fip5, Rab31, Rab5a, Rala, Ralb, Ramp1, Ramp2, Ramp3, Sag, Scyl2, Sgip1, Sh3glb2, Siglec1, Slc9b2,
Snap25, Snap91, Snca, Snx1, Ston1, Ston2, Syk, Synj1, Tmub1, Tpcn2, Ulk1, Vamp2
